# GOBP_PANCREATIC_A_CELL_DIFFERENTIATION

Organism: Mus musculus
Source: MSigDB 2026.2.Mm, GO biological process

pancreatic A cell differentiation

Members (10):
Arx Gata6 Hes1 Insm1 Mir7-1 Neurod1 Nkx2-2 Pax6 Rfx6 Vhl

Exact source: GO:0003310
